mitogen-activated protein kinase kinase binding (GO:0031434)
Caenorhabditis elegans, WormEnrichr library GO Molecular Function 2018

Set type: genes annotated to a Gene Ontology molecular function

Genes (33):
B0252.1, cam-1, daf-2, egl-15, F09A5.2, F09G2.1, F11E6.8, F59F5.3, flor-1, kin-15, kin-16, kin-23, kin-30, kin-36, kin-9, let-23, lin-18, nipi-3, nsy-1, old-1, old-2, R09D1.12, R09D1.13, scd-2, shc-1,
svh-2, vab-1, ver-1, ver-3, ver-4, W03A5.1, W04G5.10, Y50D4B.6
